Gene set: MP_INCREASED_HEART_RATE_VARIABILITY
Species: Mus musculus
Database: MSigDB 2026.2.Mm, Mammalian Phenotype Ontology
Description: increased variation of beat-to-beat intervals of the heart that occurs in conjunction with the respiratory cycle
Exact source: MP:0003928

Members (38):
Pcyox1l, Hcn1, Cacna1d, Tmtc3, Calhm6, Scarb2, Smo, Decr2, Hipk3, Pou2af3, Cotl1, Tbx3, Avpi1, Akap10, Ank2, Bicdl1, Rxfp2, Syn3, Cap2, Ndufa8, Srsf11, Psph, Atn1, Mecp2, Lsm1,
Paox, Bach1, Chst5, Gbp2, Elmod1, Fam53b, Ighmbp2, Pigo, Atp6v1d, Gad2, Gatm, Galk2, Calm1
